female gonad development
Sus scrofa, Gene Ontology annotations

The process whose specific outcome is the progression of the female gonad over time, from its formation to the mature structure.

Identifier: GO:0008585
Parent terms: is a gonad development; part of development of primary female sexual characteristics
Child terms with annotated genes: ovarian follicle development (16); ovulation from ovarian follicle (1); ovarian follicle atresia (1); luteinization (3); luteolysis (2)
Aspect: biological process
Evidence codes: IBA biological aspect of ancestor; IEA electronic annotation; ISS sequence or structural similarity

Genes annotated directly (4):
- NR5A1 (nuclear receptor subfamily 5 group A member 1): involved in, ISS; IEA
- CYP19A1 (cytochrome P450 family 19 subfamily A member 1): involved in, IBA
- LOC403333 (cytochrome P450 family 19 subfamily A member 1): involved in, IBA
- CYP19A2 (cytochrome P450 19A2): involved in, IBA

Genes annotated directly: involved in, IEA (4):
- CCDC182 (coiled-coil domain containing 182)
- NR2F2 (nuclear receptor subfamily 2 group F member 2)
- NUP107 (nucleoporin 107)
- QSOX2 (quiescin sulfhydryl oxidase 2)

Further genes annotated to more specific terms (22):
- NRIP1 (nuclear receptor interacting protein 1)
- NPR2 (natriuretic peptide receptor 2)
- AMH (anti-Mullerian hormone)
- KIT (KIT proto-oncogene, receptor tyrosine kinase)
- SLIT2 (slit guidance ligand 2)
- EIF2B5 (eukaryotic translation initiation factor 2B subunit epsilon)
- TNFAIP6 (TNF alpha induced protein 6)
- FSHB (follicle stimulating hormone subunit beta)
- HYAL3 (hyaluronidase 3)
- LHCGR (luteinizing hormone/choriogonadotropin receptor)
- ZNF830 (zinc finger protein 830)
- SOD1 (superoxide dismutase 1)
- FOXL2 (forkhead box L2)
- FSHR (follicle stimulating hormone receptor)
- STAT5A (signal transducer and activator of transcription 5A)
- INHBA (inhibin subunit beta A)
- BMPR1B (bone morphogenetic protein receptor type 1B)
- SLIT3 (slit guidance ligand 3)
- EIF2B2 (eukaryotic translation initiation factor 2B subunit beta)
- NPPC (natriuretic peptide C)
- LHB (luteinizing hormone subunit beta)
- STAT5B (signal transducer and activator of transcription 5B)
